Hepatitis, Chronic
Homo sapiens, Harmonizome dataset CTD Gene-Disease Associations

Link: http://ctdbase.org/detail.go?type=disease&acc=MESH:D006521
Set type: disease
Association: gene-disease associations by manual literature curation
Measurement: association by literature curation

Genes (46):
IFNA2, GNMT, IL6, IFNG, TNF, IL1B, CCL2, NOS2, IL10, ABCB1, CYP2E1, EGR1, TP53, MPO, DDIT3, JUN, IL4, CYP1A1, S100A8, GPX2, CYP2B6, BCL2L1, E2F1, GADD45A, CASP3,
HSPA5, ALB, RAD50, GSTM1, FAS, IL2, UNG, VEGFA, HMGB1, POR, BCL2, S100A9, CYP1A2, GCLM, CDKN1A, IL12B, CCL5, ICAM1, RELA, CCND3, CXCL2
